Amelogenesis Imperfecta
Homo sapiens, DisGeNET, curated associations

UMLS: C0002452
Class: Congenital Abnormality

Associated genes (12):
- ENAM (enamelin): score 0.70; CTD; 2 papers
- LTBP3 (latent transforming growth factor beta binding protein 3): score 0.62; CTD, GENOMICS_ENGLAND; 2 papers
- SACK1H (scaffolding CK1 anchoring protein H): score 0.50; CTD; 2 papers
- AMTN (amelotin): score 0.42; GENOMICS_ENGLAND; 1 papers
- PEX1 (peroxisomal biogenesis factor 1): score 0.40; GENOMICS_ENGLAND; 1 papers
- COL17A1 (collagen type XVII alpha 1 chain): score 0.33; GENOMICS_ENGLAND; 1 papers
- TUFT1 (tuftelin 1): score 0.33; GENOMICS_ENGLAND; 1 papers
- ITGB4 (integrin subunit beta 4): score 0.30; GENOMICS_ENGLAND; 0 papers
- KCNJ1 (potassium inwardly rectifying channel subfamily J member 1): score 0.30; GENOMICS_ENGLAND; 1 papers
- LAMC2 (laminin subunit gamma 2): score 0.30; GENOMICS_ENGLAND; 1 papers
- PEX26 (peroxisomal biogenesis factor 26): score 0.30; GENOMICS_ENGLAND; 1 papers
- TMEM165 (transmembrane protein 165): score 0.30; GENOMICS_ENGLAND; 1 papers
